Gene list: Pyridoxal phosphate-dependent transferase, major region, subdomain 2
Species: Homo sapiens
Database: Harmonizome dataset InterPro Predicted Protein Domain Annotations
Link: https://www.ebi.ac.uk/interpro/entry/IPR015422
Set type: protein domain
Association: protein-protein domain associations by sequence similarity to domain signatures
Measurement: association by computational motif search

Genes (36):
AADAT, ABAT, ACCS, ACCSL, AGXT, AGXT2, ALAS1, ALAS2, CSAD, CTH, DDC, ETNPPL, GAD1, GAD2, GADL1, GCAT, GOT1L1, GPT, GPT2, HDC, KYAT1, KYAT3, KYNU, LOC102724985, MOCOS,
NFS1, OAT, PHYKPL, PSAT1, SCLY, SHMT1, SHMT2, SPTLC1, SPTLC2, SPTLC3, TAT
